Disease: Cowden syndrome 6
Species: Homo sapiens
Database: GenCC gene-disease validity submissions
Identifier: MONDO:0014048

Genes (1):
- AKT1 (AKT serine/threonine kinase 1): limited (autosomal dominant, ClinGen) PMID:21194675 PMID:22962422; limited (unknown, Labcorp Genetics (formerly Invitae)) PMID:23246288; limited (autosomal dominant, PanelApp Australia) PMID:23246288
